Organism: Rattus norvegicus
Source: Rat Genome Database disease ontology annotations
Evidence codes: ISO sequence orthology

Genes annotated directly (1):
- Txnrd2 (thioredoxin reductase 2): ISO from OMIM; ISO from ClinVar PMID:16199547

Disease: glucocorticoid deficiency 5
A familial glucocorticoid deficiency that has material basis in homozygous mutation in the TXNRD2 gene on chromosome 22q11.
Identifier: DOID:0061244
Synonyms: GCCD5; TXNRD2-related condition
Parent terms: is a autosomal recessive disease; is a familial glucocorticoid deficiency; is a Adrenal Insufficiency
